# YLPM1

Organism: Homo sapiens
Source: miEAA, NPInter mature

microRNAs (59):
- hsa-miR-1-3p
- hsa-miR-106a-3p
- hsa-miR-106b-3p
- hsa-miR-1227-3p
- hsa-miR-130a-3p
- hsa-miR-130b-3p
- hsa-miR-146a-3p
- hsa-miR-146b-5p
- hsa-miR-185-3p
- hsa-miR-188-3p
- hsa-miR-18a-3p
- hsa-miR-18b-5p
- hsa-miR-190a-5p
- hsa-miR-190b-5p
- hsa-miR-19b-1-5p
- hsa-miR-204-5p
- hsa-miR-206
- hsa-miR-20b-3p
- hsa-miR-211-5p
- hsa-miR-2116-3p
- hsa-miR-301a-3p
- hsa-miR-301b-3p
- hsa-miR-302a-3p
- hsa-miR-302b-3p
- hsa-miR-302d-3p
- hsa-miR-302e
- hsa-miR-3121-3p
- hsa-miR-365a-3p
- hsa-miR-3666
- hsa-miR-372-3p
- hsa-miR-373-3p
- hsa-miR-379-3p
- hsa-miR-380-3p
- hsa-miR-382-5p
- hsa-miR-411-3p
- hsa-miR-4295
- hsa-miR-4306
- hsa-miR-448
- hsa-miR-454-3p
- hsa-miR-4644
- hsa-miR-488-3p
- hsa-miR-497-3p
- hsa-miR-518c-3p
- hsa-miR-519d-3p
- hsa-miR-520a-5p
- hsa-miR-520b-3p
- hsa-miR-520c-3p
- hsa-miR-520d-5p
- hsa-miR-520e-3p
- hsa-miR-526b-3p
- hsa-miR-548m
- hsa-miR-588
- hsa-miR-613
- hsa-miR-6835-3p
- hsa-miR-7-2-3p
- hsa-miR-7153-5p
- hsa-miR-873-5p
- hsa-miR-93-3p
- hsa-miR-938
